sister chromatid biorientation
Schizosaccharomyces pombe, Gene Ontology annotations

The cell cycle process in which sister chromatids establish stable attachments to microtubules emanating from opposite spindle poles.

Identifier: GO:0031134
Synonyms: chromosome biorientation; sister kinetochore biorientation
Parent terms: is a attachment of spindle microtubules to kinetochore; part of sister chromatid segregation
Child terms with annotated genes: mitotic sister chromatid biorientation (26)
Aspect: biological process
Evidence codes: ISS sequence or structural similarity

Genes annotated directly (1):
- spc24 (protein Spc24): involved in, ISS

Further genes annotated to more specific terms (26):
ark1 ask1 bir1 bub1 bub3 dad1 dad2 dad3 dad4 dad5 dam1 duo1 hht1 hht2 hht3 hrk1 klp5 klp6 klp9 ndc80 sgo1 sgo2 spc19 spc34 spc7
swi6
